BRCA1 (Homo sapiens): relations recorded in curated interaction databases (part 2 of 2)

BRCA1 interacts with NUP153 (BioGRID) [PMID 14578343, 26831064, 34591612]; NUP155 (BioGRID) [PMID 26831064]; NUP160 (BioGRID) [PMID 26831064]; NUP214 (BioGRID) [PMID 26831064]; NUP37 (BioGRID) [PMID 34591612]; NUP43 (BioGRID) [PMID 37689310]; NUP93 (BioGRID) [PMID 26831064]; OBSCN (BioGRID) [PMID 25184681]; ODF2 (BioGRID) [PMID 22833046]; OGDH (BioGRID) [PMID 34591612]; OGFR (BioGRID) [PMID 26831064]; OGT (BioGRID) [PMID 26831064]; OLA1 (BioGRID) [PMID 24289923, 29858377, 34591612]; ORC2 (BioGRID) [PMID 17525332, 25184681]; ORC3 (IntAct/BioGRID) [PMID 17525332]; OS9 (BioGRID) [PMID 34591612]; P4HB (BioGRID) [PMID 26831064]; PA2G4 (BioGRID) [PMID 26831064]; PABPC1 (BioGRID) [PMID 16782705, 23805307, 26831064]; PABPC4 (BioGRID) [PMID 26831064]; PAICS (BioGRID) [PMID 26831064]; PALB2 (IntAct/DIP/BioGRID) [PMID 19268590, 19369211, 19553677, 19584259, 22193777, 22331464 and 13 more]; PALLD (BioGRID) [PMID 26831064]; PARG (BioGRID) [PMID 25252691]; PARK7 (BioGRID) [PMID 34591612].
BRCA1 interacts with PARP1 (BioGRID) [PMID 25252691, 26831064, 34079125]; PARP4 (BioGRID) [PMID 26831064]; PAX2 (BioGRID) [PMID 21880590]; PCBP1 (BioGRID) [PMID 26831064]; PCBP2 (BioGRID) [PMID 22431556]; PCLAF (BioGRID) [PMID 21673012]; PCMT1 (BioGRID) [PMID 26831064]; PCMTD2 (BioGRID) [PMID 26831064]; PCNA (BioGRID) [PMID 25184681, 26831064]; PDCD6IP (BioGRID) [PMID 26831064]; PDE12 (BioGRID) [PMID 26831064]; PDIA4 (BioGRID) [PMID 26831064]; PDLIM5 (BioGRID) [PMID 26831064, 34591612]; PDS5A (BioGRID) [PMID 26831064]; PEG3 (BioGRID) [PMID 11746496]; PEX5 (BioGRID) [PMID 21988832]; PFKL (BioGRID) [PMID 26831064]; PFKM (BioGRID) [PMID 26831064]; PFKP (BioGRID) [PMID 26831064]; PFN1 (BioGRID) [PMID 26831064]; PGAM5 (BioGRID) [PMID 25184681]; PGD (BioGRID) [PMID 26831064]; PGK1 (BioGRID) [PMID 26831064]; PGR (BioGRID) [PMID 16109739, 21531767]; PHB2 (BioGRID) [PMID 22990118].
BRCA1 interacts with PHF12 (BioGRID) [PMID 22990118]; PHGDH (BioGRID) [PMID 26831064]; PIAS1 (IntAct/BioGRID) [PMID 20016594, 20016603, 29656893]; PIAS4 (BioGRID) [PMID 20016594, 20016603]; PICALM (BioGRID) [PMID 34591612]; PIK3R1 (IntAct/BioGRID) [PMID 16135792, 17474147, 25091198]; PILRB (BioGRID) [PMID 22990118]; PIN1 (IntAct/BioGRID) [PMID 31270457, 32193285]; PISD (BioGRID) [PMID 22990118]; PKM (BioGRID) [PMID 26831064]; PLAA (BioGRID) [PMID 34591612]; PLEC (BioGRID) [PMID 26831064]; PLEKHA2 (BioGRID) [PMID 33961781]; PLIN3 (BioGRID) [PMID 34591612]; PLK1 (IntAct/BioGRID) [PMID 24067368, 25483079, 29656893, 31730000]; PLOD3 (BioGRID) [PMID 34591612]; PML (IntAct/BioGRID) [PMID 29656893]; PMS2 (BioGRID) [PMID 25184681, 29656893]; PMS2P3 (IntAct) [PMID 29656893]; POLB (BioGRID) [PMID 23826138]; POLD1 (IntAct/BioGRID) [PMID 29656893]; POLE (IntAct/BioGRID) [PMID 29656893]; POLH (BioGRID) [PMID 23901102]; POLN (BioGRID) [PMID 26269593]; POLR1A (BioGRID) [PMID 27589844].
BRCA1 interacts with POLR2A (BioGRID/HPRD) [PMID 9159119, 10725406, 11504724, 12154023, 12955082, 14506230 and 9 more]; POLR2B (HPRD) [PMID 10725406]; POLR2C (BioGRID/HPRD) [PMID 10725406, 22990118]; POLR2D (BioGRID/HPRD) [PMID 10725406, 22990118]; POLR2E (BioGRID/HPRD) [PMID 10725406, 22990118]; POLR2F (HPRD) [PMID 10725406]; POLR2G (BioGRID/HPRD) [PMID 10725406, 22990118]; POLR2H (BioGRID/HPRD) [PMID 10725406, 17283126, 25436519]; POLR2I (BioGRID/HPRD) [PMID 10725406, 22990118]; POLR2J (BioGRID/HPRD) [PMID 10725406, 22990118]; POLR2K (HPRD) [PMID 10725406]; POLR2L (HPRD) [PMID 10725406]; POLR2M (BioGRID) [PMID 22990118]; POM121 (BioGRID) [PMID 25184681]; POM121C (BioGRID) [PMID 25184681]; POMGNT1 (IntAct/BioGRID) [PMID 21988832]; POT1 (IntAct/BioGRID) [PMID 29656893, 34112789]; POU2F1 (BIND/BioGRID/HPRD) [PMID 11777930, 18000219, 20215511, 27465491]; PPA1 (BioGRID) [PMID 26831064]; PPFIA1 (BioGRID) [PMID 25184681]; PPHLN1 (IntAct/BioGRID) [PMID 22990118, 24981860]; PPME1 (BioGRID) [PMID 34591612]; PPP1CA (IntAct/BioGRID/HPRD) [PMID 12438214, 17511879, 22990118, 25056273, 29764992]; PPP1CB (IntAct/BioGRID) [PMID 17511879]; PPP1CC (IntAct/BioGRID) [PMID 17511879, 30344098].
BRCA1 interacts with PPP1R13B (BioGRID) [PMID 25184681]; PPP1R18 (BioGRID) [PMID 22990118]; PPP1R3A (BioGRID) [PMID 17511879]; PPP1R9B (IntAct/BioGRID) [PMID 22990118, 34591612]; PPP2CA (BioGRID) [PMID 22990118]; PPP2R5C (BioGRID) [PMID 22990118]; PPP6C (BioGRID) [PMID 22990118, 26831064]; PPP6R1 (BioGRID) [PMID 22990118]; PPP6R3 (BioGRID) [PMID 22990118, 26831064, 34591612]; PRAME (IntAct/BioGRID) [PMID 29656893]; PRC1 (IntAct/BioGRID) [PMID 29656893]; PRDX1 (BioGRID) [PMID 26831064]; PREP (BioGRID) [PMID 22990118]; PRKAA2 (BioGRID) [PMID 25184681]; PRKAG3 (BioGRID) [PMID 25184681]; PRKCSH (BioGRID) [PMID 26831064]; PRKDC (BioGRID) [PMID 10608806, 25223785]; PRKN (BioGRID) [PMID 33888730]; PRKRA (BioGRID) [PMID 26831064]; PRMT1 (BioGRID) [PMID 20614009, 26831064]; PRMT5 (BioGRID) [PMID 26831064]; PRPF19 (BioGRID) [PMID 26831064]; PRPF3 (BioGRID) [PMID 25184681]; PRPF39 (BioGRID) [PMID 26831064]; PRPF6 (BioGRID) [PMID 26831064].
BRCA1 interacts with PRR5 (BioGRID) [PMID 22990118, 31771139]; PSAP (BioGRID/HPRD) [PMID 11313879, 22990118]; PSMA1 (BioGRID) [PMID 26831064]; PSMA5 (BioGRID) [PMID 26831064]; PSMA6 (BioGRID) [PMID 22990118]; PSMA7 (BioGRID) [PMID 25620702, 26831064]; PSMB5 (BioGRID) [PMID 26831064]; PSMC1 (BioGRID) [PMID 26831064]; PSMC2 (BioGRID) [PMID 26831064]; PSMC3 (BioGRID) [PMID 26831064]; PSMC4 (BioGRID) [PMID 26831064]; PSMC5 (BioGRID) [PMID 26831064]; PSMC6 (BioGRID) [PMID 26831064]; PSMD1 (BioGRID) [PMID 26831064]; PSMD11 (BioGRID) [PMID 26831064]; PSMD12 (BioGRID) [PMID 26831064]; PSMD13 (BioGRID) [PMID 26831064]; PSMD14 (BioGRID) [PMID 26831064]; PSMD2 (BioGRID) [PMID 26831064]; PSMD3 (BioGRID) [PMID 26831064]; PSMD4 (BioGRID) [PMID 26831064]; PSMD6 (BioGRID) [PMID 26831064]; PSMD7 (BioGRID) [PMID 26831064]; PSMD9 (BioGRID) [PMID 25184681]; PSME3 (BioGRID) [PMID 26831064].
BRCA1 interacts with PSMG1 (BioGRID) [PMID 22990118]; PTBP1 (BioGRID) [PMID 26831064]; PYCARD (BioGRID) [PMID 26121674]; PYCR1 (BioGRID) [PMID 34591612]; PYGL (BioGRID) [PMID 26831064]; QARS1 (BioGRID) [PMID 26831064]; RAB34 (BioGRID) [PMID 34591612]; RAB3IP (BioGRID) [PMID 34591612]; RAB5C (BioGRID) [PMID 34591612]; RACGAP1 (BioGRID) [PMID 25486482]; RACK1 (BioGRID) [PMID 22990118, 26831064, 30617304]; RAD1 (IntAct/BioGRID) [PMID 29656893]; RAD18 (IntAct/BioGRID) [PMID 23901102, 25184681, 29656893]; RAD21 (BioGRID) [PMID 25184681, 34591612]; RAD23B (IntAct/BioGRID) [PMID 16712842]; RAD50 (BIND/IntAct/BioGRID/HPRD) [PMID 10426999, 10783165, 11504724, 11877377, 12124328, 16260778 and 6 more]; RAD51 (BIND/IntAct/DIP/BioGRID/HPRD) [PMID 9008167, 9774970, 11498787, 14636569, 17302439, 19369211 and 11 more]; RAD51B (IntAct/BioGRID) [PMID 29656893]; RAD52 (IntAct/BioGRID) [PMID 29656893]; RAD54L2 (IntAct/BioGRID) [PMID 29656893]; RAD9A (IntAct/BioGRID) [PMID 29656893]; RALY (BioGRID) [PMID 26831064]; RAN (BioGRID) [PMID 26831064]; RANBP9 (BioGRID) [PMID 22990118]; RANGAP1 (BioGRID) [PMID 26831064].
BRCA1 interacts with RARA (BioGRID) [PMID 15184379, 26831064]; RARS1 (BioGRID) [PMID 26831064]; RB1 (BIND/BioGRID/HPRD) [PMID 10220405, 10518542, 11521194]; RBBP4 (BIND/BioGRID/HPRD) [PMID 10220405, 26831064]; RBBP5 (BioGRID) [PMID 26831064]; RBBP7 (BIND/BioGRID) [PMID 10220405, 11394910, 11746496]; RBBP8 (BIND/IntAct/DIP/BioGRID/HPRD) [PMID 9738006, 9811458, 10196224, 10764811, 10910365, 11689934 and 34 more]; RBL1 (BioGRID) [PMID 11521194]; RBL2 (BioGRID) [PMID 11521194, 21102443]; RBM14 (BioGRID) [PMID 26831064]; RBM28 (BioGRID) [PMID 25184681]; RBM45 (IntAct/BioGRID) [PMID 29656893]; RBM6 (BioGRID) [PMID 26831064]; RCC1L (BioGRID) [PMID 22990118]; RCHY1 (BioGRID) [PMID 26831064]; RCL1 (BioGRID) [PMID 25184681]; RDX (BioGRID) [PMID 21282464]; RECQL (IntAct/BioGRID) [PMID 29656893]; RECQL4 (IntAct/BioGRID) [PMID 29656893]; RECQL5 (IntAct/BioGRID) [PMID 22990118, 29656893]; RELA (BioGRID/HPRD) [PMID 12700228, 21908405]; REV1 (BioGRID) [PMID 23901102]; RFC1 (BioGRID/HPRD) [PMID 10783165, 11877377, 25184681]; RFC2 (BioGRID) [PMID 22990118, 25184681]; RFC4 (BioGRID) [PMID 25184681].
BRCA1 interacts with RHNO1 (IntAct/BioGRID) [PMID 29656893]; RICTOR (BioGRID) [PMID 22990118, 31771139]; RIF1 (IntAct/BioGRID) [PMID 29656893]; RMI1 (IntAct/BioGRID) [PMID 29656893]; RMI2 (IntAct/BioGRID) [PMID 29656893]; RNASEH2A (BioGRID) [PMID 30560944]; RNF168 (IntAct/BioGRID) [PMID 29656893, 31501315]; RNF169 (IntAct/BioGRID) [PMID 25184681, 29656893]; RNF20 (BioGRID) [PMID 34591612]; RNF216 (BioGRID) [PMID 22990118]; RNF6 (IntAct/BioGRID) [PMID 29656893]; RNF8 (IntAct) [PMID 18001825]; RNGTT (BioGRID) [PMID 22990118]; RNMT (BioGRID) [PMID 26831064]; RO60 (BioGRID) [PMID 34591612]; RPA1 (IntAct/DIP/BioGRID) [PMID 19369211, 19766185, 21240188, 23901102, 29656893]; RPA2 (IntAct/BioGRID) [PMID 29656893]; RPA3 (IntAct/BioGRID) [PMID 29656893]; RPAP2 (BioGRID) [PMID 22990118, 34591612]; RPAP3 (BioGRID) [PMID 22990118]; RPGRIP1 (BioGRID) [PMID 22990118]; RPL10 (BioGRID) [PMID 26831064]; RPL10A (BioGRID) [PMID 26831064]; RPL11 (BioGRID) [PMID 26831064]; RPL12 (BioGRID) [PMID 26831064].
BRCA1 interacts with RPL13 (IntAct) [PMID 16452482]; RPL14 (BioGRID) [PMID 26831064]; RPL15 (BioGRID) [PMID 26831064]; RPL17 (BioGRID) [PMID 26831064]; RPL18 (BioGRID) [PMID 26831064]; RPL18A (BioGRID) [PMID 26831064]; RPL21 (BioGRID) [PMID 25184681, 26831064]; RPL23 (BioGRID) [PMID 26831064]; RPL23A (BioGRID) [PMID 26831064]; RPL24 (BioGRID) [PMID 26831064]; RPL27 (BioGRID) [PMID 26831064]; RPL27A (BioGRID) [PMID 26831064]; RPL28 (BioGRID) [PMID 25184681, 26831064]; RPL29 (BioGRID) [PMID 26831064]; RPL3 (BioGRID) [PMID 25184681, 26831064]; RPL30 (BioGRID) [PMID 26831064]; RPL31 (BioGRID) [PMID 11746496, 26831064]; RPL32 (BioGRID) [PMID 25184681]; RPL34 (BioGRID) [PMID 25184681, 26831064]; RPL35 (BioGRID) [PMID 26831064]; RPL36 (BioGRID) [PMID 26831064]; RPL37A (BioGRID) [PMID 26831064]; RPL4 (BioGRID) [PMID 26831064]; RPL5 (BioGRID) [PMID 26831064]; RPL6 (BioGRID) [PMID 26831064].
BRCA1 interacts with RPL7 (BioGRID) [PMID 26831064]; RPL7A (BioGRID) [PMID 26831064]; RPL8 (BioGRID) [PMID 26831064]; RPL9 (BioGRID) [PMID 26831064]; RPL9P7 (BioGRID) [PMID 26831064]; RPL9P8 (BioGRID) [PMID 26831064]; RPLP1 (BioGRID) [PMID 26831064]; RPLP2 (BioGRID) [PMID 26831064]; RPRD1A (BioGRID) [PMID 22990118]; RPRD1B (BioGRID) [PMID 22990118]; RPS11 (BioGRID) [PMID 26831064]; RPS12 (BioGRID) [PMID 26831064]; RPS13 (BioGRID) [PMID 25184681, 26831064]; RPS14 (BioGRID) [PMID 26831064]; RPS15A (BioGRID) [PMID 26831064]; RPS16 (BioGRID) [PMID 26831064]; RPS18 (BioGRID) [PMID 26831064]; RPS19 (BioGRID) [PMID 26831064]; RPS2 (BioGRID) [PMID 26831064]; RPS23 (BioGRID) [PMID 26831064]; RPS24 (BioGRID) [PMID 26831064]; RPS25 (BioGRID) [PMID 26831064]; RPS27 (BioGRID) [PMID 25184681, 26831064]; RPS27A (DIP/HPRD) [PMID 11320250, 17873885]; RPS3 (BioGRID) [PMID 26831064].
BRCA1 interacts with RPS3A (BioGRID) [PMID 26831064]; RPS5 (BioGRID) [PMID 26831064]; RPS6 (BioGRID) [PMID 26831064]; RPS6KA4 (BioGRID) [PMID 35271311]; RPS7 (BioGRID) [PMID 25184681, 26831064]; RPS8 (BioGRID) [PMID 26831064]; RPS9 (BioGRID) [PMID 26831064]; RPSA (BioGRID) [PMID 22814251, 26831064]; RPTOR (BioGRID) [PMID 26831064]; RSL1D1 (BioGRID) [PMID 25184681]; RTKN2 (BioGRID) [PMID 22990118]; RTL10 (BioGRID) [PMID 25184681]; RUFY1 (BioGRID) [PMID 34591612]; RUNX1T1 (BioGRID) [PMID 25184681]; RUVBL1 (BioGRID) [PMID 26831064]; RUVBL2 (BioGRID) [PMID 25184681, 26831064]; RWDD2B (BioGRID) [PMID 25184681]; RWDD4 (BioGRID) [PMID 22990118]; SAGE1 (IntAct/BioGRID) [PMID 29656893]; SART3 (BioGRID) [PMID 26831064]; SBDS (BioGRID) [PMID 34591612]; SCAI (BioGRID) [PMID 28700933]; SCCPDH (BioGRID) [PMID 34591612]; SDK2 (BioGRID) [PMID 22990118]; SEC13 (BioGRID) [PMID 26831064].
BRCA1 interacts with SEC16A (BioGRID) [PMID 26831064]; SEC23A (BioGRID) [PMID 26831064]; SEC23B (BioGRID) [PMID 26831064]; SEC23IP (BioGRID) [PMID 26831064]; SEC24B (BioGRID) [PMID 26831064]; SEC24C (BioGRID) [PMID 26831064]; SEC31A (BioGRID) [PMID 26831064]; SEM1 (BioGRID) [PMID 17563742, 24013206]; SEPTIN10 (BioGRID) [PMID 34591612]; SEPTIN2 (BioGRID) [PMID 26831064]; SEPTIN7 (BioGRID) [PMID 26831064]; SEPTIN9 (BioGRID) [PMID 26831064]; SERPINB9 (BioGRID) [PMID 34591612]; SERPINH1 (BioGRID) [PMID 26831064]; SETD1A (BioGRID) [PMID 26831064]; SETX (IntAct/BioGRID) [PMID 25184681, 25699710, 29656893, 34112789]; SF3A1 (BioGRID) [PMID 26831064]; SF3A3 (BioGRID) [PMID 26831064]; SF3B1 (BioGRID) [PMID 26831064]; SF3B2 (BioGRID) [PMID 26831064]; SF3B3 (BioGRID) [PMID 26831064]; SFPQ (BioGRID) [PMID 26831064]; SGO2 (IntAct/BioGRID) [PMID 29656893]; SH2B1 (BioGRID) [PMID 17565041]; SHFL (BioGRID) [PMID 32290274].
BRCA1 interacts with SIM2 (BioGRID) [PMID 30531838]; SKP1 (BioGRID) [PMID 23086937]; SKP2 (BioGRID) [PMID 23086937, 25659039]; SLAIN2 (BioGRID) [PMID 25184681]; SLC39A10 (BioGRID) [PMID 26831064]; SLC39A6 (BioGRID) [PMID 26831064]; SLF1 (IntAct/BioGRID) [PMID 29656893]; SLF2 (IntAct/BioGRID) [PMID 29656893]; SLFN11 (BioGRID) [PMID 33536335]; SLX4 (IntAct/BioGRID) [PMID 29656893, 37071664]; SLX4IP (IntAct/BioGRID) [PMID 29656893]; SMAD2 (BIND) [PMID 15735739]; SMAD3 (BIND/BioGRID/HPRD) [PMID 15735739, 19768112]; SMAD4 (BIND/HPRD) [PMID 15735739]; SMARCA2 (BioGRID/HPRD) [PMID 15034933, 27591253]; SMARCA4 (BIND/BioGRID/HPRD) [PMID 10943845, 12154023, 15034933, 23438604, 26831064]; SMARCA5 (BioGRID) [PMID 25184681, 26831064]; SMARCB1 (BioGRID) [PMID 10943845, 27591253]; SMARCC1 (BioGRID) [PMID 10943845, 26831064]; SMARCC2 (BioGRID) [PMID 10943845, 26831064]; SMARCD2 (BioGRID) [PMID 10943845]; SMC1A (IntAct/BioGRID/HPRD) [PMID 11877377, 25184681, 26831064]; SMC3 (BioGRID) [PMID 25184681, 26831064]; SMC5 (IntAct/BioGRID) [PMID 29656893, 36373674]; SMC6 (IntAct/BioGRID) [PMID 29656893].
BRCA1 interacts with SMCHD1 (IntAct/BioGRID) [PMID 29656893]; SMG7 (BioGRID) [PMID 29395067]; SMNDC1 (BioGRID) [PMID 34591612]; SMTN (IntAct/BioGRID) [PMID 29656893]; SNAP91 (BioGRID) [PMID 33961781]; SND1 (BioGRID) [PMID 26831064]; SNRNP200 (BioGRID) [PMID 22990118, 26831064]; SNRNP40 (BioGRID) [PMID 37689310]; SNRPD3 (BioGRID) [PMID 26831064]; SNX3 (BioGRID) [PMID 22990118]; SNX6 (BioGRID) [PMID 22990118]; SNX9 (BioGRID) [PMID 26831064]; SOX30 (BioGRID) [PMID 22990118]; SP1 (BIND/BioGRID/HPRD) [PMID 10720440, 12706836, 17766039]; SP7 (IntAct/BioGRID) [PMID 35140242]; SPAG5 (BioGRID) [PMID 34591612]; SPAG9 (BioGRID) [PMID 26831064]; SPATA4 (BioGRID) [PMID 22990118]; SPCS1 (BioGRID) [PMID 34591612]; SPMAP2L (BioGRID) [PMID 26831064]; SPMIP9 (BioGRID) [PMID 14654789]; SPTAN1 (BioGRID) [PMID 26831064]; SPTBN1 (BioGRID) [PMID 26831064]; SPTLC2 (BioGRID) [PMID 34591612]; SQSTM1 (BioGRID) [PMID 29507222].
BRCA1 interacts with SRI (BioGRID) [PMID 34591612]; SRP68 (BioGRID) [PMID 26831064]; SRP72 (BioGRID) [PMID 26831064]; SRSF1 (BioGRID) [PMID 18391021, 22990118]; SSB (BioGRID) [PMID 26831064]; SSRP1 (BioGRID) [PMID 25184681]; SSX2IP (BioGRID) [PMID 25184681]; STAC2 (BioGRID) [PMID 25184681]; STAG1 (IntAct/BioGRID) [PMID 29656893]; STAT1 (BioGRID/HPRD) [PMID 10792030]; STAT3 (HPRD) [PMID 11163768]; STAT5A (BioGRID/HPRD) [PMID 12459499, 26970274]; STAU1 (BioGRID) [PMID 26831064, 36232890]; STIP1 (BioGRID) [PMID 26831064]; STN1 (IntAct/BioGRID) [PMID 29656893]; STRAP (BioGRID) [PMID 26831064]; STRN (BioGRID) [PMID 22990118]; STX5 (BioGRID) [PMID 34591612]; SUMO1 (IntAct/DIP/BioGRID) [PMID 18025037, 20016594, 26831064]; SUMO2 (IntAct/DIP/BioGRID) [PMID 20016594, 20016603, 22689573]; SUPT16H (BioGRID) [PMID 25184681, 26831064]; SUPT5H (BioGRID) [PMID 18197258]; SUPT6H (BioGRID) [PMID 22990118]; SUZ12 (IntAct/BioGRID) [PMID 23624935]; SYCP3 (BioGRID) [PMID 31043422].
BRCA1 interacts with SYNCRIP (BioGRID) [PMID 26831064]; SYT6 (BioGRID) [PMID 25184681]; TACC3 (BioGRID) [PMID 29355525]; TAF1 (BIND) [PMID 12808131]; TAF15 (BioGRID) [PMID 26831064]; TAF1B (BioGRID) [PMID 27589844]; TALDO1 (BioGRID) [PMID 26831064, 34591612]; TARDBP (BioGRID) [PMID 18391021]; TARS1 (BioGRID) [PMID 22990118, 26831064]; TATDN2 (BioGRID) [PMID 22990118]; TBL1XR1 (BioGRID) [PMID 34591612]; TBL3 (BioGRID) [PMID 26831064]; TCEA2 (BioGRID) [PMID 25184681]; TCEANC (BioGRID) [PMID 25184681]; TCOF1 (BioGRID) [PMID 26831064]; TCP1 (BioGRID) [PMID 26831064]; TERF1 (IntAct/BioGRID) [PMID 19797051, 29656893, 34112789]; TERF2 (IntAct/BioGRID) [PMID 19797051, 25184681, 29656893, 34112789]; TERF2IP (IntAct/BioGRID) [PMID 29656893, 34079125, 34112789]; TEX101 (BioGRID) [PMID 22990118]; TFAP2A (BioGRID) [PMID 21363924]; TFAP2C (BioGRID) [PMID 21363924]; TFAP4 (BioGRID) [PMID 19505873]; TFG (IntAct/BioGRID) [PMID 24981860, 26831064]; TFPT (BioGRID) [PMID 33961781].
BRCA1 interacts with TFRC (BioGRID) [PMID 26831064]; TGM2 (BioGRID) [PMID 34591612]; THOC1 (BioGRID) [PMID 34591612]; THOC3 (BioGRID) [PMID 22990118]; THOC6 (BioGRID) [PMID 34591612]; TIAL1 (BioGRID) [PMID 26831064]; TINF2 (IntAct/BioGRID) [PMID 29656893, 34112789]; TIPARP (BioGRID) [PMID 35439318]; TKT (BioGRID) [PMID 26831064]; TLE4 (BioGRID) [PMID 22990118]; TLN1 (BioGRID) [PMID 26831064]; TMPRSS12 (BioGRID) [PMID 25184681]; TNKS (BioGRID) [PMID 26027929, 26845027]; TNKS2 (BioGRID) [PMID 26845027]; TNPO1 (BioGRID) [PMID 26831064]; TNRC6A (BioGRID) [PMID 26831064]; TNRC6B (BioGRID) [PMID 26831064]; TNRC6C (BioGRID) [PMID 26831064]; TNS2 (BioGRID) [PMID 25184681]; TONSL (IntAct/BioGRID) [PMID 25184681, 29656893]; TOP1 (BioGRID) [PMID 28415827]; TOP2A (BIND/IntAct/DIP/BioGRID/HPRD) [PMID 15965487, 25184681]; TOP2B (BioGRID) [PMID 34610268]; TOP3A (IntAct/BioGRID) [PMID 29656893]; TOPBP1 (IntAct/DIP/BioGRID) [PMID 11395493, 12697828, 16391231, 19766185, 23157317, 23901102 and 3 more].
BRCA1 interacts with TP53 (BIND/IntAct/DIP/BioGRID/HPRD) [PMID 9482880, 9582019, 9926942, 14636569, 14710355, 15571721 and 7 more]; TP53BP1 (IntAct/BioGRID) [PMID 12364621, 17525332, 18001824, 21552324, 22884692, 26831064 and 2 more]; TP63 (BioGRID) [PMID 21363924, 24556685]; TP73 (BioGRID) [PMID 20807817]; TPI1 (BioGRID) [PMID 26831064]; TPM1 (BioGRID) [PMID 22990118]; TPM3 (BioGRID) [PMID 22990118]; TPP1 (BioGRID) [PMID 34112789]; TPP2 (BioGRID) [PMID 26831064]; TPR (BioGRID) [PMID 26831064, 34591612]; TPTE2 (BioGRID) [PMID 22990118]; TPX2 (IntAct/DIP/BioGRID) [PMID 22110403, 25184681, 29656893]; TRA2B (BioGRID) [PMID 26831064]; TRIM24 (IntAct/BioGRID) [PMID 21988832]; TRIM25 (BioGRID) [PMID 26831064]; TRIM27 (IntAct/BioGRID) [PMID 29656893]; TRIM28 (IntAct/BioGRID) [PMID 26831064, 29656893]; TRIM29 (BioGRID) [PMID 26095369]; TRIM33 (IntAct/BioGRID) [PMID 29656893]; TRIM36 (BioGRID) [PMID 36058131]; TRIM45 (BioGRID) [PMID 32290274]; TRIM46 (IntAct/BioGRID) [PMID 22493164]; TRIM74 (IntAct/BioGRID) [PMID 22493164]; TRIO (BioGRID) [PMID 34591612]; TRIP11 (BioGRID) [PMID 34591612].
BRCA1 interacts with TRNAU1AP (BioGRID) [PMID 26831064]; TROAP (BioGRID) [PMID 26831064]; TRRAP (HPRD) [PMID 16260778]; TSEN54 (BioGRID) [PMID 22990118]; TSGA10IP (BioGRID) [PMID 25184681]; TTC28 (BioGRID) [PMID 34591612]; TTN (BioGRID) [PMID 26831064]; TUBA1C (BioGRID) [PMID 26831064]; TUBA4A (BioGRID/HPRD) [PMID 12353262, 26831064]; TUBB (BioGRID/HPRD) [PMID 12353262, 26831064]; TUBB3 (BioGRID) [PMID 26831064]; TUBB4B (BioGRID) [PMID 26831064]; TUBB6 (BioGRID) [PMID 26831064]; TUBB8 (BioGRID) [PMID 26831064]; TUBG1 (BioGRID/HPRD) [PMID 9789027, 11691781, 15367667, 22262852, 22833046, 24289923]; TULP2 (BioGRID) [PMID 22990118]; TXLNA (BioGRID) [PMID 25184681]; UBA1 (BioGRID) [PMID 26831064, 34591612]; UBA52 (DIP/HPRD) [PMID 11320250, 17873885]; UBAP2 (BioGRID) [PMID 26831064]; UBAP2L (BioGRID) [PMID 26831064]; UBB (BIND/DIP/HPRD) [PMID 11320250, 17873885]; UBC (IntAct/DIP/BioGRID/HPRD) [PMID 11320250, 17349954, 17525341, 17873885, 27977889]; UBE2D1 (BioGRID) [PMID 11278247, 12485996, 12732733, 12887909, 12890688, 14636569 and 6 more]; UBE2D2 (BioGRID) [PMID 19712108, 21113135].
BRCA1 interacts with UBE2D3 (BioGRID/HPRD) [PMID 11927591, 12438698, 12732733, 15367667, 15886201, 15905410 and 24 more]; UBE2E1 (BioGRID) [PMID 17873885, 19712108, 21965653]; UBE2E2 (BioGRID) [PMID 17873885, 19712108, 21965653]; UBE2E3 (BioGRID) [PMID 17873885, 19712108, 21965653]; UBE2I (BioGRID) [PMID 19287951, 20016594]; UBE2J1 (IntAct/BioGRID) [PMID 19690564]; UBE2K (BioGRID) [PMID 17873885, 19712108, 21965653, 23246971]; UBE2L3 (BioGRID) [PMID 12732733, 19712108]; UBE2N (BioGRID) [PMID 17873885, 19712108, 21965653, 34591612]; UBE2T (BioGRID) [PMID 19887602]; UBE2W (BioGRID) [PMID 17873885, 19712108, 21965653, 25436519]; UBE3A (BioGRID) [PMID 12890688]; UBE3C (BioGRID) [PMID 34591612]; UBR1 (BioGRID) [PMID 26831064]; UBR2 (BioGRID) [PMID 26831064, 34591612]; UBR4 (BioGRID) [PMID 34591612]; UBR5 (BioGRID) [PMID 34591612]; UBTF (BioGRID) [PMID 27589844]; UBXN1 (BioGRID) [PMID 20351172]; UCHL5 (BioGRID) [PMID 26831064]; UGGT1 (BioGRID) [PMID 26831064]; UHRF1 (BioGRID) [PMID 35284939]; UIMC1 (IntAct/DIP/BioGRID) [PMID 17525340, 17525341, 17525342, 17621610, 17643121, 19202061 and 16 more]; UPF1 (BioGRID) [PMID 26831064]; UQCRFS1 (BioGRID) [PMID 34591612].
BRCA1 interacts with USF2 (BioGRID/HPRD) [PMID 14502648]; USH2A (BioGRID) [PMID 22990118]; USO1 (BioGRID) [PMID 26831064]; USP11 (BioGRID) [PMID 30894746]; USP2 (BioGRID) [PMID 22990118, 23105109]; USP28 (IntAct/BioGRID) [PMID 34591612]; USP37 (BioGRID) [PMID 26299517]; USP48 (BioGRID) [PMID 36607699]; USP7 (BioGRID) [PMID 25184681, 26831064]; USP9X (BioGRID) [PMID 31512408]; UTP4 (BioGRID) [PMID 25184681]; VARS1 (BioGRID) [PMID 26831064]; VCAM1 (IntAct) [PMID 29656893]; VCL (BioGRID) [PMID 26831064, 35271311]; VCP (BioGRID) [PMID 10855792, 26831064, 29180510]; VDR (BioGRID) [PMID 19074549]; VHL (BioGRID) [PMID 35205757]; VPS35 (BioGRID) [PMID 26831064]; VSIG8 (BioGRID) [PMID 22990118]; WAPL (BioGRID) [PMID 25184681]; WDHD1 (BioGRID) [PMID 27940552]; WDR48 (BioGRID) [PMID 19615732]; WDR5 (BioGRID) [PMID 26831064]; WDR6 (BioGRID) [PMID 22990118]; WIZ (BioGRID) [PMID 25184681].
BRCA1 interacts with WNT2B (BioGRID) [PMID 11746496]; WRN (IntAct/BioGRID) [PMID 16714450, 24709898, 29656893]; WRNIP1 (IntAct/BioGRID) [PMID 29656893]; WWOX (BioGRID) [PMID 27869163]; XAF1 (BioGRID) [PMID 35430604]; XIAP (BioGRID) [PMID 16322207]; XIST (BioGRID) [PMID 12419249, 15065664]; XPO1 (BioGRID) [PMID 26831064]; XRCC1 (HPRD) [PMID 11352725]; XRCC5 (BioGRID) [PMID 18936166, 23344954, 26831064]; XRCC6 (BioGRID) [PMID 22990118, 26831064]; XRN2 (BioGRID) [PMID 26831064, 34112789]; YBX1 (BioGRID) [PMID 22990118, 26831064]; YTHDF3 (BioGRID) [PMID 26831064]; YWHAE (BioGRID) [PMID 26831064]; YWHAQ (BioGRID) [PMID 26831064]; YWHAZ (BioGRID) [PMID 22990118, 26831064]; YY1 (HPRD) [PMID 11777930]; ZBTB1 (IntAct/BioGRID) [PMID 29656893]; ZBTB14 (BioGRID) [PMID 21880590]; ZBTB47 (BioGRID) [PMID 26831064]; ZBTB48 (IntAct/BioGRID) [PMID 29656893]; ZC3H11A (BioGRID) [PMID 25184681]; ZC3HAV1 (BioGRID) [PMID 25184681]; ZCCHC8 (IntAct/BioGRID) [PMID 17525332].
BRCA1 interacts with ZDHHC5 (BioGRID) [PMID 22990118]; ZFR (BioGRID) [PMID 26831064]; ZHX1 (IntAct/BioGRID) [PMID 29656893]; ZMIZ1 (BioGRID) [PMID 26522984]; ZMYM3 (BioGRID) [PMID 28242625]; ZNF148 (BioGRID) [PMID 34591612]; ZNF207 (IntAct/BioGRID) [PMID 29656893]; ZNF280D (BioGRID) [PMID 22990118]; ZNF326 (BioGRID) [PMID 26831064]; ZNF350 (IntAct/BioGRID/HPRD) [PMID 11090615, 16843262, 23991171, 30137214, 30714292]; ZNF423 (BioGRID) [PMID 25184681]; ZNF827 (IntAct/BioGRID) [PMID 25150861, 29656893]; ZSCAN21 (BioGRID) [PMID 22990118]; ZYG11B (BioGRID) [PMID 26831064]; ZZZ3 (BioGRID) [PMID 25184681].
BRCA1 is in a complex with ABL1 (CORUM) [PMID 12024016]; ABRAXAS1 (CORUM) [PMID 17525340]; ACTL6A (CORUM) [PMID 10943845]; ARID1A (CORUM) [PMID 10943845]; ATM (CORUM) [PMID 10783165]; BABAM2 (IntAct/CORUM) [PMID 12442171, 12485996, 14636569, 14681455, 16707425, 24832651]; BACH1 (CORUM) [PMID 16391231, 17525340]; BARD1 (IntAct/CORUM) [PMID 10477523, 11257228, 11504724, 11573085, 12442171, 12485996 and 9 more]; BLM (CORUM) [PMID 10783165]; BRCA2 (IntAct/CORUM) [PMID 12442171, 12485996, 14636569, 14681455, 16391231, 16707425 and 6 more]; BRCC3 (IntAct/CORUM) [PMID 12442171, 12485996, 14636569, 14681455, 16707425, 24832651]; BRIP1 (CORUM) [PMID 11301010]; CSTF1 (CORUM) [PMID 10477523]; CSTF2 (CORUM) [PMID 10477523, 11257228]; CSTF3 (CORUM) [PMID 10477523]; CTBP1 (CORUM) [PMID 10196224]; ERCC2 (CORUM) [PMID 9159119]; ERCC3 (CORUM) [PMID 9159119]; GTF2B (CORUM) [PMID 9159119]; GTF2E1 (CORUM) [PMID 9159119]; GTF2E2 (CORUM) [PMID 9159119]; GTF2F1 (CORUM) [PMID 9159119]; GTF2F2 (CORUM) [PMID 9159119]; GTF2H1 (CORUM) [PMID 9159119]; GTF2H2 (CORUM) [PMID 9159119].
BRCA1 is in a complex with GTF2H3 (CORUM) [PMID 9159119]; GTF2H4 (CORUM) [PMID 9159119]; HDAC1 (CORUM) [PMID 10220405]; HDAC2 (CORUM) [PMID 10220405]; KAT2A (CORUM) [PMID 16260778]; LDB1 (CORUM) [PMID 11751867]; LMO4 (CORUM) [PMID 11751867]; MED21 (CORUM) [PMID 9159119]; MLH1 (CORUM) [PMID 10783165, 16391231]; MRE11 (CORUM) [PMID 10426999, 10783165, 11504724, 16391231]; MSH2 (CORUM) [PMID 10783165, 16260778]; MSH6 (CORUM) [PMID 10783165, 16260778, 16391231]; NBN (CORUM) [PMID 10426999, 10783165, 11504724, 16391231]; PALB2 (IntAct) [PMID 14681455, 19268590, 19369211, 19609323, 28398198, 32185139]; POLR2A (CORUM) [PMID 9159119, 10725406, 15886201]; POLR2B (CORUM) [PMID 9159119, 10725406]; POLR2C (CORUM) [PMID 9159119, 10725406]; POLR2D (CORUM) [PMID 9159119, 10725406]; POLR2E (CORUM) [PMID 9159119, 10725406]; POLR2F (CORUM) [PMID 9159119, 10725406]; POLR2G (CORUM) [PMID 9159119, 10725406]; POLR2H (CORUM) [PMID 9159119, 10725406]; POLR2I (CORUM) [PMID 9159119, 10725406]; POLR2J (CORUM) [PMID 9159119, 10725406]; POLR2K (CORUM) [PMID 9159119, 10725406].
BRCA1 is in a complex with POLR2L (CORUM) [PMID 9159119, 10725406]; RAD50 (CORUM) [PMID 10426999, 10783165, 11504724, 16391231]; RAD51 (IntAct/CORUM) [PMID 9008167, 12442171, 12485996, 14636569, 14681455, 16707425 and 2 more]; RBBP8 (CORUM) [PMID 10196224, 11751867, 16391231, 16843262, 17525340]; RFC1 (CORUM) [PMID 10783165]; RFC2 (CORUM) [PMID 10783165]; RFC4 (CORUM) [PMID 10783165]; SMAD3 (CORUM) [PMID 15735739]; SMARCA2 (CORUM) [PMID 10943845]; SMARCA4 (CORUM) [PMID 10943845]; SMARCB1 (CORUM) [PMID 10943845]; SMARCC1 (CORUM) [PMID 10943845]; SMARCC2 (CORUM) [PMID 10943845]; SMARCD2 (CORUM) [PMID 10943845]; SMARCE1 (CORUM) [PMID 10943845]; SUPT3H (CORUM) [PMID 16260778]; TADA3 (CORUM) [PMID 16260778]; TAF10 (CORUM) [PMID 16260778]; TAF5L (CORUM) [PMID 16260778]; TAF9 (CORUM) [PMID 16260778]; TBP (CORUM) [PMID 9159119]; TOPBP1 (CORUM) [PMID 16391231]; TRRAP (CORUM) [PMID 16260778]; UBE2D3 (CORUM) [PMID 12732733]; UBE2L3 (CORUM) [PMID 12732733].
BRCA1 is in a complex with UIMC1 (CORUM) [PMID 17525340]; VCP (CORUM) [PMID 10855792]; ZNF350 (CORUM) [PMID 16843262].